N-Acetylaspartate Deficiency
Rattus norvegicus, Rat Genome Database disease ontology annotations

Identifier: DOID:9004612
Synonyms: HYPOACETYLASPARTIA; NAA DEFICIENCY; NACED
Parent terms: is a amino acid metabolic disorder
Evidence codes: ISO sequence orthology

Genes annotated directly (1):
- Nat8l (N-acetyltransferase 8-like): ISO from ClinVar; ISO from OMIM
